Organism: Homo sapiens
Source: DIANA-TarBase v9

Targets supported by HITS-CLIP (34):
APLP2 ASH1L CALM3 CAPN2 CIB1 COL5A2 COMMD3-BMI1 CSE1L CSK FBXO45 FNDC3B GCGR GSK3B INCENP KAT6A LARP1 MLPH NSD1 PCNT PGRMC1 PLIN2 PLK3 RCOR1 RGPD6 SCN2A
STMN1 SUN1 TIAM2 TM9SF3 TRAM2 UCHL3 UQCC1 USP14 WTAP

Targets supported by Luciferase Reporter Assay (3):
- CCNA2 (cyclin A2)
- BUB1 (BUB1 mitotic checkpoint serine/threonine kinase)
- PLK1 (polo like kinase 1)

Targets supported by PAR-CLIP (1):
PRPS1

microRNA: hsa-miR-10b-3p
